Organism: Homo sapiens
Source: miEAA, miRPathDB GO Biological process mature

microRNAs (11):
- hsa-miR-29a-3p
- hsa-miR-22-3p
- hsa-miR-21-5p
- hsa-miR-128-1-5p
- hsa-miR-624-3p
- hsa-miR-181a-5p
- hsa-miR-126-3p
- hsa-miR-206
- hsa-miR-199a-5p
- hsa-miR-34a-3p
- hsa-miR-29b-3p

microRNA set: dopaminergic neuron differentiation
